# GABA-B_receptor_II_signaling

Organism: Homo sapiens
Source: Harmonizome dataset PANTHER Pathways
Set type: pathway
Association: protein-pathway associations from curated pathways
Measurement: association by literature curation

Genes (35):
CACNA1G, GNB2, PRKAR1A, GNAO1, PRKACA, ADCY1, KCNJ3, CACNA1A, PRKAR2A, GNGT2, ADCY4, GNG4, GNB1, ADCY2, GABBR1, ADCY7, PRKACG, GNG11, ADCY9, GNG5, GABBR2, PRKACB, GNAI1, GNAI3, ADCY8,
GNB4, GNG8, ADCY5, PRKAR1B, GNG7, GNG3, CACNA1B, ADCY6, PRKAR2B, GNB3
